# GOBP_MOTOR_BEHAVIOR

Organism: Homo sapiens
Source: MSigDB 2026.2.Hs, GO biological process

motor behavior

Members (11):
VPS54, SLC1A1, GRPR, PRKAA1, GRP, TUBA1A, MFSD2A, ATP1B2, NR3C1, C12orf57, DCTN1

Exact source: GO:0061744
